GO term: endoplasmic reticulum exit site
Species: Macaca mulatta
Database: Gene Ontology annotations
Description: An endoplasmic reticulum part at which COPII-coated vesicles are produced.
Identifier: GO:0070971
Synonyms: ER exit site; transitional ER
Parent terms: is a cellular anatomical structure; part of endoplasmic reticulum
Aspect: cellular component
Evidence codes: IBA biological aspect of ancestor; IEA electronic annotation

Genes annotated directly (4):
- PREB (prolactin regulatory element binding): is active in, IEA
- SAR1B (secretion associated Ras related GTPase 1B): located in, IEA | is active in, IEA; IBA
- SAR1A (secretion associated Ras related GTPase 1A): located in, IEA | is active in, IBA
- SURF4 (surfeit 4): is active in, IEA

Genes annotated directly: is active in, IBA (13):
A0A1D5QR40, A0A1D5RL51, A0A5F7ZGV6, A0A5F7ZN59, F6VJJ8, LOC114677063, LOC706599, SEC23B, SEC24A, SEC24B, SEC24C, SEC24D, SEC31B

Genes annotated directly: located in, IEA (6):
APOB, LRRK2, PDCD6IP, PLPP3, TMED5, YIPF5

Genes annotated directly: is active in, IBA | located in, IEA (7):
MIA2, MIA3, SEC16A, SEC16B, SEC23A, SEC31A, TFG
